microRNA set: Rpl18a
Species: Mus musculus
Database: miEAA, NPInter mature

microRNAs (1):
mmu-miR-291a-3p
